GO term: hemidesmosome assembly
Species: Xenopus tropicalis
Database: Gene Ontology annotations
Description: Assembly of hemidesmosomes, integrin-containing protein complexes that bind to laminin in the basal lamina. Hemidesmosomes form the contact between the basal surface of epithelial cells and the underlying basal lamina.
Identifier: GO:0031581
Parent terms: is a cell-substrate junction assembly
Aspect: biological process
Evidence codes: IBA biological aspect of ancestor

Genes annotated directly (1):
- plec (plectin): involved in, IBA
